ubiquitin-dependent glycoprotein ERAD pathway
Xenopus tropicalis, Gene Ontology annotations

An ERAD pathway whereby endoplasmic reticulum (ER)-resident glycoproteins are targeted for degradation. Includes differential processing of the glycoprotein sugar chains, retrotranslocation to the cytosol and degradation by the ubiquitin-proteasome pathway. A glycoprotein is a compound in which a carbohydrate component is covalently bound to a protein component.

Identifier: GO:0097466
Synonyms: ER-associated glycoprotein degradation; glycoprotein ERAD; gpERAD
Parent terms: is a glycoprotein catabolic process; is a ERAD pathway; is a response to glycoprotein
Aspect: biological process
Evidence codes: IBA biological aspect of ancestor

Genes annotated directly (2):
- edem2 (ER degradation enhancer, mannosidase alpha-like 2): involved in, IBA
- edem3 (ER degradation enhancer, mannosidase alpha-like 3): involved in, IBA
